# dendritic shaft

Organism: Drosophila melanogaster
Source: Gene Ontology annotations
Aspect: cellular component
Evidence codes: IDA direct assay

Cylindric portion of the dendrite, directly stemming from the perikaryon, and carrying the dendritic spines.

Genes annotated directly (1):
- Lrrk (Leucine-rich repeat kinase): located in, IDA PMID:26216903

Identifier: GO:0043198
Parent terms: is a cellular anatomical structure; part of dendrite
